Structure: ABpraaappp
Species: Caenorhabditis elegans
Database: WormBase anatomy annotations
Description: embryonic cell
Identifier: WBbt:0006194
Parent terms: is a embryonic cell

Genes expressed here (7):
- egl-18 (Putative transcription factor egl-18): WBPaper00004833
- elt-6 (Transcription factor elt-6): WBPaper00004833
- hcp-3 (Histone H3-like centromeric protein hcp-3): enriched, WBPaper00061340 | uncertain, WBPaper00005281
- nhr-2 (Nuclear hormone receptor family member nhr-2): uncertain, WBPaper00002779
- R144.3 (C2H2-type domain-containing protein): WBPaper00040986
- ten-1 (EGF-like domain-containing protein;Teneurin-1;Tox-GHH domain-containing protein): WBPaper00025239
- zip-8 (bZIP transcription factor 8): WBPaper00040986

Genes expressed here: enriched, WBPaper00061340 (297):
acs-4, adt-2, ani-1, apc-1, aqp-6, arrd-1, aspm-1, attf-2, atz-1, B0391.14, baf-1, bmk-1, brd-1, bub-1, bub-3, C02B10.3, C03C10.5, C03D6.9, C06E1.1, C06E7.4, C07D10.5, C08F1.10, C08F1.6, C08F8.6, C09G4.4,
C24H12.2, C41D11.9, C46C11.4, C50F2.2, C50F4.6, C52A10.3, cav-1, cdc-25.2, cdk-1, cdk-2, cdl-1, cdt-1, cec-8, ced-8, ceh-36, ceh-37, ceh-43, ceh-45, ceh-90, ces-2, chaf-1, chaf-2, chk-1, cht-1, citk-1,
citk-2, cks-1, cku-70, clec-12, clsp-1, cpg-18, csc-1, ctf-4, ctf-8, cutl-20, cyb-1, cyb-3, cyd-1, cye-1, div-1, duxl-1, efl-1, efn-4, egl-44, enee-1, epg-8, erh-2, F10C1.9, F10E9.11, F14B6.3,
F22E5.20, F26F4.8, F29G9.1, F29G9.7, F33H2.3, F39F10.4, F44E5.4, F44E5.5, F48E3.6, F53C3.11, F53H1.4, F54D5.5, F54D5.9, F56D2.2, fbxa-103, fbxa-16, fbxb-10, fbxb-100, fbxb-102, fbxb-103, fbxb-107, fbxb-15, fbxb-18, fbxb-19, fbxb-26,
fbxb-35, fbxb-37, fbxb-45, fbxb-56, fbxb-65, fbxb-66, fbxb-67, fbxb-70, fbxb-71, fbxb-72, fbxb-78, fbxb-8, fbxc-15, fbxc-17, fbxc-19, fbxc-20, fbxc-25, fbxc-29, fbxc-36, fbxc-50, fbxl-2, fzy-1, gcna-1, gem-4, gmap-1,
gmn-1, H37A05.4, hasp-1, hcp-2, hcp-4, hcp-6, her-1, hil-2, hil-3, his-24, his-72, hlh-14, hlh-3, hmg-1.1, homt-1, hphd-1, hsp-16.48, htz-1, ify-1, igcm-3, ins-2, inx-3, irx-1, isw-1, K01A6.5,
K02B12.2, K04G2.10, K10D2.5, kbp-1, kbp-3, kle-2, klp-19, knl-2, knl-3, kvs-2, lelo-3, let-418, lig-1, lin-35, lin-53, lin-61, lin-9, lnp-1, lron-11, M03B6.4, mcm-2, mcm-3, mcm-4, mcm-5, mcm-6,
mcm-7, mdf-2, mdss-1, mel-28, mes-4, mex-3, mis-12, mix-1, mom-5, mus-101, ncam-1, ncbp-2, nhr-67, nsph-1.1, orc-1, orc-3, pcmd-1, pcn-1, pid-3, pig-1, plk-1, pola-1, pold-2, pole-1, pri-1,
pri-2, pup-2, R04F11.3, rad-50, rep-1, rfc-2, rfc-3, rgs-11, rif-1.1, rnr-1, rnr-2, rol-8, rpa-1, rpa-2, rsa-1, rsa-2, sas-5, sas-7, scc-1, sdz-14, sdz-4, set-1, set-21, ska-3, skpt-1,
smc-4, smc-6, smo-1, smrn-1, snrp-200, spd-2, spdl-1, spe-15, spe-44, sptf-1, sto-1, suf-1, sws-1, swsn-1, swsn-6, swsn-9, T01B10.5, T02C1.1, T02G6.5, T04D1.2, T10F2.2, T19H12.2, T25E12.6, T27F6.1, T27F6.10,
T28C6.10, tba-2, tbb-4, tim-1, tipn-1, toe-2, tofu-6, top-2, tost-1, tsp-9, tyms-1, unc-61, unc-84, unc-85, unk-1, vab-2, vab-8, W04A8.1, W04A8.3, W08F4.13, wapl-1, wee-1.3, Y106G6H.16, Y15E3A.5, Y17G9B.2,
Y27F2A.8, Y37E3.30, Y40B10A.9, Y45G5AM.7, Y46H3C.5, Y47G6A.31, Y4C6B.1, Y51H7C.15, Y59E9AL.36, Y69A2AR.28, Y71F9AL.6, Y71F9AL.7, Y75B8A.18, Y94H6A.3, zen-4, zip-7, ZK470.2, ZK643.2, ZK930.6, ztf-11, zyg-1, zyg-9
